# cellular response to thyroid hormone stimulus

Organism: Gallus gallus
Source: Gene Ontology annotations
Aspect: biological process
Evidence codes: IBA biological aspect of ancestor; IEA electronic annotation

A change in state or activity of a cell (in terms of movement, secretion, enzyme production, gene expression, etc.) as a result of a thyroid hormone stimulus.

Genes annotated directly (2):
- MED1 (mediator complex subunit 1): involved in, IBA; IEA
- MED1L (mediator complex subunit 1 like): involved in, IBA

Genes annotated directly: involved in, IEA (4):
BRD8, CTSB, CTSH, RDX

Identifier: GO:0097067
Parent terms: is a cellular response to hormone stimulus; is a response to thyroid hormone
